cell differentiation in spinal cord (GO:0021515)
Danio rerio, FishEnrichr library GO Biological Process 2018

Set type: genes annotated to a Gene Ontology biological process

Genes (39):
- cdc73 (cell division cycle 73, Paf1/RNA polymerase II complex component, homolog (S. cerevisiae))
- clp1 (cleavage factor polyribonucleotide kinase subunit 1)
- cox5aa (cytochrome c oxidase subunit 5Aa)
- cox5ab (cytochrome c oxidase subunit 5Ab)
- dbx1a (developing brain homeobox 1a)
- dbx1b (developing brain homeobox 1b)
- dla (deltaA)
- dlc (deltaC)
- dld (deltaD)
- dll4 (delta like canonical Notch ligand 4)
- draxina (dorsal inhibitory axon guidance protein a)
- drd4a (dopamine receptor D4a)
- fzd8a (frizzled class receptor 8a)
- gata2a (GATA binding protein 2a)
- gata3 (GATA binding protein 3)
- htr1ab (5-hydroxytryptamine receptor 1A b)
- igf1ra (insulin like growth factor 1a receptor)
- igf1rb (insulin like growth factor 1b receptor)
- insm1a (INSM transcriptional repressor 1a)
- isl1a (ISL LIM homeobox 1a)
- jag2b (jagged canonical Notch ligand 2b)
- leo1 (LEO1 component of Paf1/RNA polymerase II complex)
- lhx1a (LIM homeobox 1a)
- met (MET proto-oncogene, receptor tyrosine kinase)
- mib1 (MIB E3 ubiquitin protein ligase 1)
- nkx2
- nkx6
- notch1a (notch receptor 1a)
- notch1b (notch receptor 1b)
- notch3 (notch receptor 3)
- olig2 (oligodendrocyte lineage transcription factor 2)
- otpa (orthopedia homeobox a)
- sfpq (splicing factor proline/glutamine-rich)
- slc16a2 (solute carrier family 16 member 2)
- smo (smoothened, frizzled class receptor)
- surf1 (SURF1 cytochrome c oxidase assembly factor)
- tal2 (T-cell acute lymphocytic leukemia 2)
- th (tyrosine hydroxylase)
- zc4h2 (zinc finger, C4H2 domain containing)
